Organism: Homo sapiens
Source: Harmonizome dataset HPO Gene-Disease Associations
Set type: phenotype
Association: gene-phenotype associations by mapping disease genes to disease phenotypes
Measurement: association by data aggregation

Genes (73):
- ABCC9 (ATP binding cassette subfamily C member 9)
- ACTB (actin beta)
- ACTG1 (actin gamma 1)
- AHI1 (Abelson helper integration site 1)
- ANKRD11 (ankyrin repeat domain 11)
- ARID1B (AT-rich interaction domain 1B)
- ARL13B (ARF like GTPase 13B)
- B9D1 (B9 domain containing 1)
- BCOR (BCL6 corepressor)
- BCR (BCR activator of RhoGEF and GTPase)
- BPNT2 (3'(2'), 5'-bisphosphate nucleotidase 2)
- C12orf57 (chromosome 12 open reading frame 57)
- CC2D2A (coiled-coil and C2 domain containing 2A)
- CEP290 (centrosomal protein 290)
- CEP41 (centrosomal protein 41)
- CHD7 (chromodomain helicase DNA binding protein 7)
- CHST3 (carbohydrate sulfotransferase 3)
- CHSY1 (chondroitin sulfate synthase 1)
- CLP1 (cleavage factor polyribonucleotide kinase subunit 1)
- COLEC11 (collectin subfamily member 11)
- COX7B (cytochrome c oxidase subunit 7B)
- CPLANE1 (ciliogenesis and planar polarity effector complex subunit 1)
- CREBBP (CREB binding lysine acetyltransferase)
- CRKL (CRK like proto-oncogene, adaptor protein)
- CSPP1 (centrosome and spindle pole associated protein 1)
- ECEL1 (endothelin converting enzyme like 1)
- EHMT1 (euchromatic histone lysine methyltransferase 1)
- FAM20C (FAM20C golgi associated secretory pathway kinase)
- HDAC4 (histone deacetylase 4)
- HDAC8 (histone deacetylase 8)
- INPP5E (inositol polyphosphate-5-phosphatase E)
- KCNK9 (potassium two pore domain channel subfamily K member 9)
- KDM6A (lysine demethylase 6A)
- KIF7 (kinesin family member 7)
- KIFBP (kinesin family binding protein)
- KMT2D (lysine methyltransferase 2D)
- LETM1 (leucine zipper and EF-hand containing transmembrane protein 1)
- LRPPRC (leucine rich pentatricopeptide repeat containing)
- MAPK1 (mitogen-activated protein kinase 1)
- MASP1 (MBL associated serine protease 1)
- MBD5 (methyl-CpG binding domain protein 5)
- MEGF8 (multiple EGF like domains 8)
- MKS1 (MKS transition zone complex subunit 1)
- NECTIN1 (nectin cell adhesion molecule 1)
- NELFA (negative elongation factor complex member A)
- NIPBL (NIPBL cohesin loading factor)
- NPHP1 (nephrocystin 1)
- NSD2 (nuclear receptor binding SET domain protein 2)
- OFD1 (OFD1 centriole and centriolar satellite protein)
- PDE6D (phosphodiesterase 6D)
- PIGV (phosphatidylinositol glycan anchor biosynthesis class V)
- RAD21 (RAD21 cohesin complex component)
- RPGRIP1L (RPGRIP1 like)
- RPS6KA3 (ribosomal protein S6 kinase A3)
- SEMA3E (semaphorin 3E)
- SMARCA2 (SWI/SNF related BAF chromatin remodeling complex subunit ATPase 2)
- SMC1A (structural maintenance of chromosomes 1A)
- SMC3 (structural maintenance of chromosomes 3)
- SZT2 (SZT2 subunit of KICSTOR complex)
- TBX2 (T-box transcription factor 2)
- TBX4 (T-box transcription factor 4)
- TCTN1 (tectonic family member 1)
- TCTN2 (tectonic family member 2)
- TCTN3 (tectonic family member 3)
- TFAP2B (transcription factor AP-2 beta)
- TMCO1 (transmembrane and coiled-coil domains 1)
- TMEM138 (transmembrane protein 138)
- TMEM216 (transmembrane protein 216)
- TMEM231 (transmembrane protein 231)
- TMEM237 (transmembrane protein 237)
- TMEM67 (transmembrane protein 67)
- TWIST2 (twist family bHLH transcription factor 2)
- ZNF423 (zinc finger protein 423)

Set: highly arched eyebrow
Increased height of the central portion of the eyebrow, forming a crescent, semicircular, or inverted U shape. (Human Phenotype Ontology, HP_0002553)
Link: http://compbio.charite.de/hpoweb/showterm?id=HP:0002553
